GO term: (S)-2-(5-amino-1-(5-phospho-D-ribosyl)imidazole-4-carboxamido) succinate lyase (fumarate-forming) activity
Species: Candidozyma auris
Database: Gene Ontology annotations
Description: Catalysis of the reaction: (S)-2-(5-amino-1-(5-phospho-D-ribosyl)imidazole-4-carboxamido)succinate = fumarate + 5-amino-1-(5-phospho-D-ribosyl)imidazole-4-carboxamide.
Identifier: GO:0070626
Parent terms: is a amidine-lyase activity
Aspect: molecular function
Evidence codes: IEA electronic annotation

Genes annotated directly (1):
- B9J08_000800: enables, IEA
